Organism: Homo sapiens
Source: Gene Ontology annotations
Aspect: molecular function
Evidence codes: IDA direct assay

Genes annotated directly (1):
- UBTF (upstream binding transcription factor): enables, IDA PMID:22368283

Shown not to apply (1):
- PIH1D1 (PIH1 domain containing 1): enables, IDA PMID:22368283

GO term: RNA polymerase I cis-regulatory region sequence-specific DNA binding
Binding to a specific upstream regulatory DNA sequence (transcription factor recognition sequence or binding site) located in cis relative to the transcription start site (i.e., on the same strand of DNA) of a gene transcribed by RNA polymerase I. RNA polymerase I elements are referred to either enhancers or upstream control element (UCE, or alternately referred to as the upstream element).
Identifier: GO:0001165
Parent terms: is a RNA polymerase I transcription regulatory region sequence-specific DNA binding
